# TCMDC-124266

Organism: Homo sapiens
Source: DGIdb

Targets (12):
- NFE2L2 (NFE2 like bZIP transcription factor 2): DTC
- FEN1 (flap structure-specific endonuclease 1): DTC
- POLH (DNA polymerase eta): DTC
- POLI (DNA polymerase iota): DTC
- APOBEC3A (apolipoprotein B mRNA editing enzyme catalytic subunit 3A): DTC
- POLK (DNA polymerase kappa): DTC
- APOBEC3G (apolipoprotein B mRNA editing enzyme catalytic subunit 3G): DTC
- RAD54L (RAD54 like): DTC
- RAD52 (RAD52 DNA repair protein): DTC
- POLB (DNA polymerase beta): DTC
- APEX1 (apurinic/apyrimidinic endodeoxyribonuclease 1): DTC
- IDH1 (isocitrate dehydrogenase (NADP(+)) 1): DTC
